# Fecal Incontinence

Organism: Homo sapiens
Source: Harmonizome dataset DisGeNET Gene-Disease Associations
Set type: disease
Association: gene-disease associations curated from genetic association studies
Measurement: genetic association by data aggregation from genome-wide association and other genetic association studies

Genes (60):
AMBP, PLP1, TBCD, SGSH, ACHE, PAEP, ARSA, SLC6A8, VANGL1, RYBP, TBX1, HGSNAT, DNMT3B, CALCR, COMT, CREB3L1, AKR1A1, SPG11, ADGRB2, ARVCF, NAGLU, SEC24C, PSAP, SCN4A, MAPK1,
B2M, LRIG2, KMT2A, GP1BB, UFD1, CRKL, ISL1, ATP13A2, SALL1, SLC9A6, C19orf12, HPSE2, RTN2, FA2H, RREB1, TP63, IRF2BPL, NOP56, VCP, ZFYVE26, USP7, FMR1, SLC16A2, ARMC9, GATAD2B,
DSTYK, DACT1, FUZ, SCN8A, FLVCR1, JMJD1C, BCR, HIRA, CALR, ABCD1

Link: https://www.disgenet.org/browser/0/1/0/C0015732
